# myofilament

Organism: Homo sapiens
Source: Harmonizome dataset GeneRIF Biological Term Annotations
Set type: biological term
Association: gene-biological term associations from literature-supported statements describing functions of genes
Measurement: association by literature curation

Any of the smallest contractile units of a myofibril (striated muscle fiber). (Gene Ontology, GO_0036379)

Genes (10):
MYBPC3 TNNI3 STK4 PRKCE TNNT1 TNNT2 MYH7 TNNC1 PRKCA TTN
